# Epithelial cell, Skin, Cutaneous T cell lymphoma

Organism: Homo sapiens
Source: CellMarker 2.0
Tissue: Skin
Condition: Cutaneous T cell lymphoma

Marker genes (1):
- cytokeratin: experiment (PMID 34795254)

Cell Ontology: CL:0000066
Papers: Immune cell topography predicts response to PD-1 blockade in cutaneous T cell lymphoma. Nature communications 2021 (PMID 34795254)
